Organism: Homo sapiens
Source: miEAA, NPInter mature

microRNAs (1):
hsa-miR-186-3p

microRNA set: CLDN9
